# inositol monophosphate 3-phosphatase activity

Organism: Escherichia coli K-12
Source: Gene Ontology annotations
Aspect: molecular function
Evidence codes: EXP inferred from experiment; IEA electronic annotation

Catalysis of the reaction: 1D-myo-inositol 3-phosphate + H2O = myo-inositol + phosphate.

Genes annotated directly (1):
- suhB (Nus factor SuhB): enables, EXP PMID:10747806; IEA

Identifier: GO:0052832
Parent terms: is a inositol monophosphate phosphatase activity
